# MLL3/4 complex

Organism: Xenopus tropicalis
Source: Gene Ontology annotations
Aspect: cellular component
Evidence codes: IBA biological aspect of ancestor; IEA electronic annotation

A protein complex that can methylate lysine-4 of histone H3, and which contains either of the protein subunits MLL3 or MLL4 in mammals, or equivalent in other species.

Genes annotated directly (1):
- kmt2c (lysine methyltransferase 2C): part of, IEA; IBA

Genes annotated directly: part of, IBA (5):
kdm6b, pagr1, kdm6a, paxip1, kmt2d

Identifier: GO:0044666
Synonyms: Trr/COMPASS-like complex
Parent terms: is a histone methyltransferase complex
